Organism: Saccharomyces cerevisiae
Source: YeastCyc, ConsensusPathDB

Genes (3):
KGD2 LPD1 KGD1

Pathway: 2-ketoglutarate dehydrogenase complex
